microRNA set: regulation of histone deacetylation (GO:0031063)
Species: Mus musculus
Database: miEAA, GO Annotations indirect mature

microRNAs (27):
- mmu-miR-9-5p
- mmu-miR-1264-3p
- mmu-miR-374b-5p
- mmu-miR-340-5p
- mmu-miR-3062-5p
- mmu-miR-5125
- mmu-miR-1897-5p
- mmu-miR-410-3p
- mmu-miR-5098
- mmu-miR-324-3p
- mmu-miR-15a-5p
- mmu-miR-466c-3p
- mmu-miR-369-3p
- mmu-miR-5116
- mmu-miR-149-5p
- mmu-miR-878-3p
- mmu-miR-466p-3p
- mmu-miR-22-3p
- mmu-miR-344e-3p
- mmu-miR-425-5p
- mmu-miR-466b-3p
- mmu-miR-3110-5p
- mmu-miR-344d-3p
- mmu-miR-129-5p
- mmu-miR-320-3p
- mmu-miR-7b-5p
- mmu-miR-489-3p
